# Sparse lateral eyebrow

Organism: Homo sapiens
Source: Human Phenotype Ontology gene annotations

Decreased density/number and/or decreased diameter of lateral eyebrow hairs.

Genes with this phenotype in their diseases (36):
- NECTIN1 (nectin cell adhesion molecule 1): Cleft lip/palate-ectodermal dysplasia syndrome (ORPHA:3253, frequent)
- ATR (ATR checkpoint kinase): familial cutaneous telangiectasia and oropharyngeal predisposition cancer syndrome (OMIM:614564, 11/12)
- COG6 (component of oligomeric golgi complex 6): Hypohidrosis-enamel hypoplasia-palmoplantar keratoderma-intellectual disability syndrome (ORPHA:363523, frequent)
- CDC42BPB (CDC42 binding protein kinase beta): Chilton-Okur-Chung neurodevelopmental syndrome (OMIM:619841, 1/14)
- MAN1B1 (mannosidase alpha class 1B member 1): Rafiq syndrome (OMIM:614202, 7/12)
- TWIST2 (twist family bHLH transcription factor 2): Focal facial dermal dysplasia type III (ORPHA:1807, frequent)
- HEPHL1 (hephaestin like 1): pili torti-developmental delay-neurological abnormalities syndrome (OMIM:261990, 1/1)
- KRT74 (keratin 74): Woolly hair (ORPHA:170, occasional)
- MESD (mesoderm development LRP chaperone): osteogenesis imperfecta, type 20 (OMIM:618644, 1/5)
- IRX5 (iroquois homeobox 5): craniofacial dysplasia - osteopenia syndrome (OMIM:611174, 5/5)
- KRT71 (keratin 71): Woolly hair (ORPHA:170, occasional)
- TBX3 (T-box transcription factor 3): ulnar-mammary syndrome (OMIM:181450)
- TRPS1 (transcriptional repressor GATA binding 1): trichorhinophalangeal syndrome type I (OMIM:190350); trichorhinophalangeal syndrome, type III (OMIM:190351, 2/2)
- KAT5 (lysine acetyltransferase 5): neurodevelopmental disorder with dysmorphic facies, sleep disturbance, and brain abnormalities (OMIM:619103, 1/3)
- HNRNPK (heterogeneous nuclear ribonucleoprotein K): Au-Kline syndrome (OMIM:616580, 1/2)
- KMT5B (lysine methyltransferase 5B): intellectual developmental disorder, autosomal dominant 51 (OMIM:617788, 1/7)
- PURA (purine rich element binding protein A): Severe neonatal hypotonia-seizures-encephalopathy syndrome due to 5q31.3 microdeletion (ORPHA:314655, frequent)
- DONSON (DNA replication fork stabilization factor DONSON): Meier-Gorlin syndrome 10 (OMIM:621528, 1/1)
- PIGK (phosphatidylinositol glycan anchor biosynthesis class K): neurodevelopmental disorder with hypotonia and cerebellar atrophy, with or without seizures (OMIM:618879)
- PLXNA1 (plexin A1): Dworschak-Punetha neurodevelopmental syndrome (OMIM:619955, 1/7)
- KDF1 (keratinocyte differentiation factor 1): ectodermal dysplasia 12, hypohidrotic/hair/tooth/nail type (OMIM:617337, 6/6)
- LPAR6 (lysophosphatidic acid receptor 6): Woolly hair (ORPHA:170, occasional)
- KRT25 (keratin 25): Woolly hair (ORPHA:170, occasional)
- LMBRD2 (LMBR1 domain containing 2): developmental delay with variable neurologic and brain abnormalities (OMIM:619694, 1/10)
- KMT2D (lysine methyltransferase 2D): Kabuki syndrome (ORPHA:2322, very frequent); Kabuki syndrome 1 (OMIM:147920, 11/11)
- PPP1CB (protein phosphatase 1 catalytic subunit beta): Noonan syndrome-like disorder with loose anagen hair 2 (OMIM:617506, 1/1)
- WDR26 (WD repeat domain 26): Skraban-Deardorff syndrome (OMIM:617616, 6/15); Intellectual disability-seizures-abnormal gait-facial dysmorphism syndrome (ORPHA:513456, frequent)
- H4C5 (H4 clustered histone 5): Tessadori-Van Haaften neurodevelopmental syndrome 3 (OMIM:619950, 1/17)
- KDM6A (lysine demethylase 6A): Kabuki syndrome (ORPHA:2322, very frequent); Kabuki syndrome 2 (OMIM:300867); Kabuki syndrome 1 (OMIM:147920, 11/11)
- USB1 (U6 snRNA biogenesis phosphodiesterase 1): poikiloderma with neutropenia (OMIM:604173, 2/3)
- WLS (Wnt ligand secretion mediator): Zaki syndrome (OMIM:619648, 3/8)
- PQBP1 (polyglutamine binding protein 1): Renpenning syndrome (OMIM:309500)
- LIPH (lipase H): Woolly hair (ORPHA:170, occasional)
- PIGL (phosphatidylinositol glycan anchor biosynthesis class L): CHIME syndrome (OMIM:280000, 1/2)
- TSHZ3 (teashirt zinc finger homeobox 3): 19q13.11 microdeletion syndrome (ORPHA:217346, frequent)
- EDARADD (EDAR associated via death domain): ectodermal dysplasia 11B, hypohidrotic/hair/tooth type, autosomal recessive (OMIM:614941)

Identifier: HP:0005338
Synonyms: Lateral hypoplasia of eyebrows; Lateral thinning of eyebrows; Laterally sparse eyebrow; Laterally sparse eyebrows; Limited hair on end of eyebrow
Parent terms: is a Sparse eyebrow
